transmembrane receptor protein tyrosine kinase adaptor activity
Homo sapiens, miEAA, miRPathDB GO Molecular function mature

microRNAs (7):
hsa-miR-200c-3p, hsa-miR-448, hsa-miR-126-3p, hsa-miR-200b-3p, hsa-miR-302a-5p, hsa-miR-218-1-3p, hsa-miR-429
